Organism: Rattus norvegicus
Source: Alliance of Genome Resources disease annotations
Evidence codes: IEA electronic annotation

Associated genes (1):
- Slc26a2 (solute carrier family 26 member 2): implicated via orthology, IEA based on SLC26A2 (Hsa), Slc26a2 (Mmu)

Disease: diastrophic dysplasia
An osteochondrodysplasia that has material basis in abnormal cartilage development due to mutations in the SLC26A2 gene which results in short limb dwarfism.
Identifier: DOID:14687
Synonyms: DD; Diastrophic dwarfism; DTD; SULFATE TRANSPORTER-RELATED OSTEOCHONDRODYSPLASIA
Parent terms: is a autosomal recessive disease; is a osteochondrodysplasia; is a Dwarfism
